# protein localization to vacuole

Organism: Nakaseomyces glabratus CBS 138
Source: Gene Ontology annotations
Aspect: biological process
Evidence codes: IMP mutant phenotype

A process in which a protein is transported to, or maintained at, a location in a vacuole.

Genes annotated directly (2):
- VPS15 (ubiquitin-binding serine/threonine protein kinase VPS15): acts upstream of or within, IMP PMID:25223215
- VPS34 (phosphatidylinositol 3-kinase VPS34): acts upstream of or within, IMP PMID:25223215

Further genes annotated to more specific terms (18):
CAGL0A00781g, CAGL0C04719g, CAGL0D04246g, CAGL0E06226g, CAGL0F07051g, CAGL0G01430g, CAGL0G08063g, CAGL0H05181g, CAGL0I06402g, CAGL0J04488g, CAGL0K02761g, CAGL0K10076g, CAGL0L09020g, DID4, RSP5, SNF7, VPS24, VPS27

Identifier: GO:0072665
Synonyms: protein localisation to vacuole
Parent terms: is a protein localization to organelle
Child terms with annotated genes: protein targeting to vacuole (8); protein transport to vacuole involved in ubiquitin-dependent protein catabolic process via the multivesicular body sorting pathway (11)
